Disease: neuronal ceroid lipofuscinosis
Species: Rattus norvegicus
Database: Rat Genome Database disease ontology annotations
Description: A group of severe neurodegenerative diseases characterized by intracellular accumulation of autofluorescent wax-like lipid materials (CEROID; LIPOFUSCIN) in neurons. There are several subtypes based on mutations of the various genes, time of disease onset, and severity of the neurological defects such as progressive DEMENTIA; SEIZURES; and visual failure.
Identifier: DOID:14503
Synonyms: Batten Mayou Disease; Ceroid Storage Disease; hereditary ceroid lipofuscinosis; Kuf's disease; Kuf's disease autosomal recessive; Kuf's Diseases
Parent terms: is a Nervous System Heredodegenerative Disorders; is a lipid storage disease
Child terms with annotated genes: neuronal ceroid lipofuscinosis 15 (1); neuronal ceroid lipofuscinosis 4 (1); neuronal ceroid lipofuscinosis 1 (13); neuronal ceroid lipofuscinosis 7 (1); neuronal ceroid lipofuscinosis 8 (1); neuronal ceroid lipofuscinosis 8 northern epilepsy variant (1); neuronal ceroid lipofuscinosis 10 (1); neuronal ceroid lipofuscinosis 2 (2); neuronal ceroid lipofuscinosis 13 (1); neuronal ceroid lipofuscinosis 5 (1); neuronal ceroid lipofuscinosis 6A (8); neuronal ceroid lipofuscinosis 6B (1); neuronal ceroid lipofuscinosis 3 (4); neuronal ceroid lipofuscinosis 11 (1)
Evidence codes: ISO sequence orthology; ISS sequence or structural similarity

Genes annotated directly (59):
- Mrgbp (MRG domain binding protein): ISO from ClinVar PMID:25921748
- Atp13a2 (ATPase cation transporting 13A2): ISO from CTD PMID:22022275
- Birc7 (baculoviral IAP repeat-containing 7): ISO from ClinVar PMID:25921748
- Rps21-ps1 (ribosomal protein S21, pseudogene 1): ISO from ClinVar PMID:25921748
- Rtel1 (regulator of telomere elongation helicase 1): ISO from ClinVar PMID:19822871
- Adrm1 (ADRM1 26S proteasome ubiquitin receptor): ISO from ClinVar PMID:25921748
- Zgpat (zinc finger CCCH-type and G-patch domain containing): ISO from ClinVar PMID:19822871
- Zfp512b (zinc finger protein 512B): ISO from ClinVar PMID:25921748
- Kcnq2 (potassium voltage-gated channel subfamily Q member 2): ISO from ClinVar PMID:19822871
- Slco4a1 (solute carrier organic anion transporter family, member 4a1): ISO from ClinVar PMID:25921748
- Chrna4 (cholinergic receptor nicotinic alpha 4 subunit): ISO from ClinVar PMID:19822871
- Mfsd8 (major facilitator superfamily domain containing 8): ISO from ClinVar PMID:17564970; ISO from ClinVar PMID:18850119; ISO from ClinVar PMID:19201763
- Clcn3 (Cl-/H+ antiporter 3): ISO PMID:12059962
- Col9a3 (collagen type IX alpha 3 chain): ISO from ClinVar PMID:25921748
- Tcfl5 (transcription factor like 5): ISO from ClinVar PMID:25921748
- Rbbp8nl (RBBP8 N-terminal like): ISO from ClinVar PMID:25921748
- Gata5 (GATA binding protein 5): ISO from ClinVar PMID:25921748
- Cln3 (CLN3 lysosomal/endosomal transmembrane protein, battenin): ISO from CTD; ISO from ClinVar PMID:10332042
- Zbtb46 (zinc finger and BTB domain containing 46): ISO from ClinVar PMID:19822871
- Gmeb2 (glucocorticoid modulatory element binding protein 2): ISO from ClinVar PMID:19822871
- Nkain4 (Sodium/potassium transporting ATPase interacting 4): ISO from ClinVar PMID:25921748
- Mefv (MEFV innate immunity regulator, pyrin): ISO from ClinVar PMID:25741868
- Ogfr (opioid growth factor receptor): ISO from ClinVar PMID:25921748
- Col20a1 (collagen type XX alpha 1 chain): ISO from ClinVar PMID:25921748
- Slc2a4rg (SLC2A4 regulator): ISO from ClinVar PMID:19822871
- Gid8 (GID complex subunit 8 homolog): ISO from ClinVar PMID:25921748
- Ppdpf (pancreatic progenitor cell differentiation and proliferation factor): ISO from ClinVar PMID:19822871
- Hspa5 (heat shock protein family A (Hsp70) member 5): ISO PMID:21094208
- Abhd16b (abhydrolase domain containing 16B): ISO from ClinVar PMID:19822871
- Lime1 (Lck interacting transmembrane adaptor 1): ISO from ClinVar PMID:19822871
- Ctsd (cathepsin D): ISO from ClinVar PMID:16199547
- Slc17a9 (solute carrier family 17 member 9): ISO from ClinVar PMID:25921748
- Ythdf1 (YTH N6-methyladenosine RNA binding protein F1): ISO from ClinVar PMID:25921748
- Stmn3 (stathmin 3): ISO from ClinVar PMID:19822871
- Tpp1 (tripeptidyl peptidase 1): ISO from CTD PMID:10320038; ISO from ClinVar PMID:10330339
- Bhlhe23 (basic helix-loop-helix family, member e23): ISO from ClinVar PMID:25921748
- Dnajc5 (DnaJ heat shock protein family (Hsp40) member C5): ISO from ClinVar PMID:14534157; ISO from ClinVar PMID:17576681
- Helz2 (helicase with zinc finger 2): ISO from ClinVar PMID:19822871
- Kctd7 (potassium channel tetramerization domain containing 7): ISO from ClinVar PMID:22606975; ISO from ClinVar PMID:22748208
- Cln6 (CLN6, transmembrane ER protein): ISO PMID:11791207; ISO from ClinVar PMID:12673792; ISO PMID:21549341; 1 more
- Srms (src-related kinase lacking C-terminal regulatory tyrosine and N-terminal myristylation sites): ISO from ClinVar PMID:19822871
- Cables2 (Cdk5 and Abl enzyme substrate 2): ISO from ClinVar PMID:25921748
- Cln8 (CLN8, transmembrane ER and ERGIC protein): ISO from ClinVar PMID:10508524; ISO from CTD PMID:22302580
- Osbpl2 (oxysterol binding protein-like 2): ISO from ClinVar PMID:25921748
- Ppt2 (palmitoyl-protein thioesterase 2): ISO PMID:11717424; ISS from MouseDO
- Mir3582 (microRNA 3582): ISO from ClinVar PMID:25921748
- Cln5 (CLN5 lysosomal BMP synthase): ISO from ClinVar PMID:10953198
- Eef1a2 (eukaryotic translation elongation factor 1 alpha 2): ISO from ClinVar PMID:19822871
- Fndc11 (fibronectin type III domain containing 11): ISO from ClinVar PMID:19822871
- Lama5 (laminin subunit alpha 5): ISO from ClinVar PMID:25921748
- Sod2 (superoxide dismutase 2): ISO PMID:12946273
- Prpf6 (pre-mRNA processing factor 6): ISO from ClinVar PMID:25921748
- Dido1 (death inducer-obliterator 1): ISO from ClinVar PMID:25921748
- Arsg (arylsulfatase G): ISO from OMIA PMID:12951908
- Ntsr1 (neurotensin receptor 1): ISO from ClinVar PMID:25921748
- Tpd52l2 (TPD52 like 2): ISO from ClinVar PMID:19822871
- Ptk6 (protein tyrosine kinase 6): ISO from ClinVar PMID:19822871
- Ctsf (cathepsin F): ISO from ClinVar PMID:16199547
- Ppt1 (palmitoyl-protein thioesterase 1): ISO from ClinVar PMID:10191107

Further genes annotated to more specific terms (17):
- Glb1 (galactosidase, beta 1)
- Mfn1 (mitofusin 1)
- Mapk1 (mitogen activated protein kinase 1)
- Fis1 (fission, mitochondrial 1)
- Sirt1 (sirtuin 1)
- Gfap (glial fibrillary acidic protein)
- Ppargc1a (PPARG coactivator 1 alpha)
- Tfam (transcription factor A, mitochondrial)
- Syp (synaptophysin)
- Gsk3b (glycogen synthase kinase 3 beta)
- Clcn6 (Cl-/H+ antiporter 6)
- Stx6 (syntaxin 6)
- Smpd1 (sphingomyelin phosphodiesterase 1)
- Rps6kb1 (ribosomal protein S6 kinase B1)
- Mapk3 (mitogen activated protein kinase 3)
- Grn (granulin precursor)
- Parp1 (poly (ADP-ribose) polymerase 1)
